Set: GOBP_DENDRITIC_CELL_CYTOKINE_PRODUCTION
Species: Homo sapiens
Database: MSigDB 2026.2.Hs, GO biological process
Description: dendritic cell cytokine production
Exact source: GO:0002371

Members (13):
BST2, CLEC7A, DDX1, DDX21, DHX36, JAK3, KIT, MAVS, NOD2, PLCG2, RIGI, SCIMP, TICAM1
